Lass4 (ceramide synthase 4)
Mus musculus, RegNetwork

Targets (25):
Cerk, Degs1, Degs1l, Degs2, Enpp7, Galc, Gba1, Kdsr, Olig1, Plpp1, Plpp2, Plpp3, Sgms1, Sgms2, Sgpp1, Sgpp2, Smpd1, Smpd2, Smpd3, Smpd4, Sphk1, Sphk2, Trh, Ugcg, Ugt8a
